Transcription factor: ZNF292 (zinc finger protein 292)
Species: Homo sapiens
Database: ChEA3 tissue library, lymphatic
Content: genes co-expressed with the factor in samples of this tissue

Co-expressed genes (300):
LRRTM4, KAT7, NPAT, TMPPE, STK31, ZNF92, TBCK, HELZ, PRSS40A, MTCO1P11, ECT2L, CEP135, SYT2, AF111168.1, KNOP1P2, TDRD12, RP5-867C24.1, ZNF85, AKAP9, PABPC1P3, DMTF1, CRYBB2P1, SHPRH, TMEM179B, RP11-526D8.11,
ZNF180, RP11-254B13.4, SRSF12, USP37, RBM23, PSEN1, AC012513.4, ATAD2B, USF3, TCP11L1, PAPOLG, E2F3P1, DCDC1, MKRN2, CRLF3, RP1-37M3.8, ZNF430, RP5-1000K24.2, RP11-30L15.4, RP11-333E13.2, HNRNPA3P15, CHRNB1, RP11-457M11.6, RPL7L1P10, IGFL2,
TMEM156, SYNRG, KMT2E, RP11-483G21.3, RP11-386I23.1, CTHRC1P1, RPS20P15, FUT8, POU5F2, RPS15AP10, PARP11, UBE3D, CLDN20, HYAL4, VEZF1, ZNF284, PABPC1P1, ARHGAP19-SLIT1, FAM221B, RP11-807C20.2, TM4SF20, RP3-391O22.3, RP11-383F6.1, ZNF681, RP11-667M19.9,
AC017081.1, AC017081.3, RP11-393I2.2, MTCO3P21, PNLIPP1, ZCCHC7, BLTP3B, EMSY, SCAPER, ATF7IP, SMARCE1P1, NDE1, AL356289.1, NUCLEOLINP1, RP11-322D14.1, ATP5MGL, ZNF445, INPP4A, HTR1DP1, SLC18A1, AMD1P4, ZNF562, RPS3P2, RP11-307A17.2, NDUFB8P2,
RP11-114G11.3, RPL21P8, IREB2, STX8P1, SLC14A2, RP11-849H4.2, PLSCR2, RP11-829H16.5, KCNV1, LATS1, CEP192, KMT2C, MTRNR2L7, GPR25, INSL3, PTH2R, PSMD10P1, TAMM41, SEC22A, HEATR6, BCAS2P2, AC008072.1, LHX4, PRMT8, KRT8P46,
AC073333.1, GALR1, OR7E94P, MAPK6P3, MTBP, FRMD7, THAP5, RP11-123C21.2, HNRNPA1P68, RP11-406H23.5, AC063976.7, BIRC3, JARID2, CTBP2P6, MGAT4EP, RP11-176H8.1, EBLN2, RAB5CP1, AL645728.1, PCDHA5, ZG16, THAP12P9, SLC5A5, TRAPPC11, PHF3,
ZNF451, RP11-428G5.7, CYB5R4, RP11-402J7.2, OR52U1P, ZNF141, BRD10, DPPA3, RP5-837O21.2, USP9YP3, FOXI3, HNRNPA1P3, TPM4P1, GDPD4, CCDC62, ZNF543, XRN1, RBBP8P1, MEGF11, OR7E128P, MMS22L, RP11-573M3.3, NSRP1P1, RP3-468K18.6, RPL23AP35,
BNIP3P28, ZNF236, RGS17P1, RP11-423E7.1, P2RX3, EIF2S2P5, VTI1A, WDR41, RP11-383J24.2, CTBP2P4, AKR1D1, KRT8P34, ZSCAN10, RP11-96O20.4, NONOP2, SPATA1, NBR2, KLF3P1, RAB11FIP1P1, SLC3A1, EBAG9P1, MOB3A, RP11-401N16.2, CTD-2521M24.4, RPS4XP14,
PPM1D, FAM9B, GAPDHP62, SPC25, RLF, CTD-2349B8.1, RP11-300D11.3, OFCC1, RNF111, RP11-718B12.5, CH17-60O17.11, IGHVII-44-2D, AC138645.1, NIPBL, TUBB4BP2, MKI67P1, AC016894.1, YAF2, ACP7, RP11-449H3.3, TRAJ30, HMGB1P14, NHLRC2, SINHCAFP1, RP11-1109M24.14,
PDS5B, GSTT4, FTLP10, ANKRD27, OR5B21, UPF3AP3, IGKV1D-16, RP11-588L15.1, SPIN3, RPL26P35, TRAJ4, RPL34P6, AANAT, DCLRE1C, MTRNR2L8, DPP8, BMP8B, RP11-428L21.2, SUN3, RP11-417N10.5, ZBTB21, ASB14, DUSP28, AL590762.11, AMT,
SDHDP2, DDX18P1, AKR1B15, MTND4P23, SP100, AC013267.1, UBXN2B, ZNF280C, RBMY2FP, LTV1P1, CHD9, TRAJ17, AP001258.5, AP000662.9, AL353662.1, RP11-491H9.4, CTC-454I21.3, ZNF654, NDUFA8P1, FAM120B, RP4-673D20.5, C1GALT1, RP11-684B2.3, TBX4, TRDMT1,
CCDC7, AC062016.2, TMEM164, MIPEPP1, RP11-109M19.4, RP1-223H12.5, BNIP3P27, MAML1, AC092881.1, RP11-142L1.3, CTDSPL2, IZUMO2, RP11-378G13.2, RP11-708L7.9, FBXO48, RP11-883G10.1, ARHGEF39, IFNA5, RP5-1073F15.1, C10orf88, IL2RG, AL132640.1, HMGN1P36, AC006195.2, METTL22
